microRNA set: Kank2
Species: Mus musculus
Database: miEAA, miRTarBase mature

microRNAs (6):
mmu-miR-15a-5p, mmu-miR-466d-5p, mmu-miR-466f, mmu-miR-466i-5p, mmu-miR-466k, mmu-miR-466l-5p
